GO term: negative regulation of astrocyte activation
Species: Homo sapiens
Database: Gene Ontology annotations
Description: Any process that decreases the frequency, rate or extent of astrocyte activation.
Identifier: GO:0061889
Parent terms: is a negative regulation of astrocyte differentiation; is a negative regulation of cell activation; is a regulation of astrocyte activation; is a negative regulation of neuroinflammatory response
Regulates: negatively regulates astrocyte activation
Aspect: biological process
Evidence codes: IEA electronic annotation; ISS sequence or structural similarity

Genes annotated directly (5):
- LDLR (low density lipoprotein receptor): involved in, ISS (occurs in cerebral cortex); IEA
- MIR181B1 (microRNA 181b-1): involved in, ISS
- MIR181C (microRNA 181c): involved in, ISS
- NR1D1 (nuclear receptor subfamily 1 group D member 1): involved in, ISS; IEA
- TREM2 (triggering receptor expressed on myeloid cells 2): involved in, ISS (occurs in striatum); IEA
